Disease: dilated cardiomyopathy 1S
Species: Saccharomyces cerevisiae S288C
Database: Alliance of Genome Resources disease annotations
Description: A dilated cardiomyopathy that has material basis in mutation in the MYH7 gene on chromosome 14q12.
Identifier: DOID:0110454
Synonyms: CMD1S
Parent terms: is a autosomal dominant disease; is a left ventricular noncompaction; is a dilated cardiomyopathy
Evidence codes: IEA electronic annotation

Associated genes (1):
- MYO1 (myosin 1): implicated via orthology, IEA based on MYH7 (Hsa), Mhc (Dme)
